GO term: fucosyltransferase activity
Species: Bos taurus
Database: Gene Ontology annotations
Description: Catalysis of the transfer of a fucosyl group to an acceptor molecule, typically another carbohydrate or a lipid.
Identifier: GO:0008417
Parent terms: is a hexosyltransferase activity
Child terms with annotated genes: 3-galactosyl-N-acetylglucosaminide 4-alpha-L-fucosyltransferase activity (1); alpha-(1,2)-fucosyltransferase activity (3); alpha-(1->3)-fucosyltransferase activity (6); alpha-(1->6)-fucosyltransferase activity (1); peptide-O-fucosyltransferase activity (4)
Aspect: molecular function
Evidence codes: IEA electronic annotation; ISS sequence or structural similarity

Genes annotated directly (1):
- POFUT3 (protein O-fucosyltransferase 3): enables, IEA; ISS

Genes annotated directly: enables, IEA (8):
- FUT1 (fucosyltransferase 1)
- FUT2 (fucosyltransferase 2)
- FUT2B (fucosyltransferase 2B)
- FUT4 (fucosyltransferase 4)
- FUT6 (fucosyltransferase 6)
- FUT7 (fucosyltransferase 7)
- FUT9 (fucosyltransferase 9)
- POFUT4 (protein O-fucosyltransferase 4)

Further genes annotated to more specific terms (3):
- FUT8 (fucosyltransferase 8)
- POFUT1 (protein O-fucosyltransferase 1)
- POFUT2 (protein O-fucosyltransferase 2)
